# paraxial mesoderm formation

Organism: Bos taurus
Source: Gene Ontology annotations
Aspect: biological process
Evidence codes: IEA electronic annotation

The process that gives rise to the paraxial mesoderm. This process pertains to the initial formation of the structure from unspecified parts.

Genes annotated directly (1):
- FOXC1 (forkhead box C1): involved in, IEA

Identifier: GO:0048341
Parent terms: is a mesoderm formation; part of paraxial mesoderm morphogenesis
